# ZRANB1

Organism: Homo sapiens
Source: miEAA, miRTarBase mature

microRNAs (48):
- hsa-miR-3144-3p
- hsa-miR-136-3p
- hsa-miR-3130-5p
- hsa-miR-548e-3p
- hsa-miR-574-5p
- hsa-miR-6846-3p
- hsa-miR-17-5p
- hsa-miR-548ah-3p
- hsa-miR-892a
- hsa-miR-513a-3p
- hsa-miR-4482-5p
- hsa-miR-6083
- hsa-miR-933
- hsa-miR-548f-3p
- hsa-miR-1295b-5p
- hsa-miR-6867-5p
- hsa-miR-770-5p
- hsa-miR-20b-5p
- hsa-miR-548ar-3p
- hsa-miR-103a-3p
- hsa-miR-410-3p
- hsa-miR-875-5p
- hsa-miR-21-5p
- hsa-miR-1912-3p
- hsa-miR-548j-3p
- hsa-miR-4783-5p
- hsa-miR-548am-3p
- hsa-miR-548a-3p
- hsa-miR-548ae-3p
- hsa-miR-106b-5p
- hsa-miR-513c-3p
- hsa-miR-20a-5p
- hsa-miR-519d-3p
- hsa-miR-190a-3p
- hsa-miR-1277-5p
- hsa-miR-3606-3p
- hsa-miR-2681-5p
- hsa-miR-93-5p
- hsa-miR-548aq-3p
- hsa-miR-548g-3p
- hsa-miR-6859-3p
- hsa-miR-548az-3p
- hsa-miR-16-1-3p
- hsa-miR-16-5p
- hsa-miR-5591-3p
- hsa-miR-5011-5p
- hsa-miR-548x-3p
- hsa-miR-548aj-3p
